GO term: exon-exon junction complex disassembly
Species: Sus scrofa
Database: Gene Ontology annotations
Description: The disaggregation of an exon-exon junction complex into its constituent components.
Identifier: GO:1903259
Synonyms: EJC disassembly
Parent terms: is a protein-containing complex disassembly
Aspect: biological process
Evidence codes: IBA biological aspect of ancestor; IEA electronic annotation

Genes annotated directly (1):
- PYM1 (PYM homolog 1, exon junction complex associated factor): involved in, IEA; IBA
